S-adenosyl-L-methionine transport
Bos taurus, Gene Ontology annotations

The directed movement of S-adenosylmethionine, S-(5'-adenosyl)-L-methionine, an important intermediate in one-carbon metabolism, into, out of or within a cell, or between cells, by means of some agent such as a transporter or pore.

Identifier: GO:0015805
Synonyms: S-adenosyl methionine transport; S-adenosylmethionine transport; SAM transport
Parent terms: is a sulfur compound transport
Child terms with annotated genes: S-adenosyl-L-methionine transmembrane transport (1)
Aspect: biological process
Evidence codes: ISS sequence or structural similarity

Genes annotated directly (1):
- SLC25A26 (solute carrier family 25 member 26): involved in, ISS
